Peroxisome biogenesis disorders
Homo sapiens, DisGeNET, curated associations

UMLS: C1832200
Class: Disease or Syndrome

Associated genes (15):
- PEX1 (peroxisomal biogenesis factor 1): score 0.70; CTD, GENOMICS_ENGLAND; 4 papers
- PEX6 (peroxisomal biogenesis factor 6): score 0.68; CTD, GENOMICS_ENGLAND; 3 papers
- PEX10 (peroxisomal biogenesis factor 10): score 0.67; CTD, GENOMICS_ENGLAND; 4 papers
- PEX12 (peroxisomal biogenesis factor 12): score 0.65; CTD, GENOMICS_ENGLAND; 2 papers
- PEX26 (peroxisomal biogenesis factor 26): score 0.64; CTD, GENOMICS_ENGLAND; 2 papers
- PEX2 (peroxisomal biogenesis factor 2): score 0.63; CTD, GENOMICS_ENGLAND; 3 papers
- PEX13 (peroxisomal biogenesis factor 13): score 0.54; CTD, GENOMICS_ENGLAND; 4 papers
- PEX3 (peroxisomal biogenesis factor 3): score 0.53; CTD, GENOMICS_ENGLAND; 2 papers
- PEX16 (peroxisomal biogenesis factor 16): score 0.53; CTD, GENOMICS_ENGLAND; 3 papers
- PEX14 (peroxisomal biogenesis factor 14): score 0.52; CTD, GENOMICS_ENGLAND; 4 papers
- PEX19 (peroxisomal biogenesis factor 19): score 0.51; CTD, GENOMICS_ENGLAND; 2 papers
- PEX7 (peroxisomal biogenesis factor 7): score 0.35; GENOMICS_ENGLAND; 0 papers
- PEX5 (peroxisomal biogenesis factor 5): score 0.34; GENOMICS_ENGLAND; 1 papers
- PEX11B (peroxisomal biogenesis factor 11 beta): score 0.31; GENOMICS_ENGLAND; 0 papers
- PEX5L (peroxisomal biogenesis factor 5 like): score 0.30; GENOMICS_ENGLAND; 0 papers
